# Fanconi anemia complementation group P

Organism: Rattus norvegicus
Source: Rat Genome Database disease ontology annotations
Evidence codes: ISO sequence orthology

A Fanconi anemia characterized by increased chromosomal instability, progressive bone marrow failure and in some cases skeletal abnormalities that has material basis in homozygous or compound heterozygous mutation in the SLX4 gene on chromosome 16p13.3.

Genes annotated directly (1):
- Slx4 (SLX4 structure-specific endonuclease subunit): ISO from OMIM; ISO from ClinVar PMID:17576681

Identifier: DOID:0111092
Synonyms: FANCP; SLX4-RELATED CONDITION
Parent terms: is a autosomal recessive disease; is a Fanconi anemia
